Purine Nucleotide Biosynthetic Process (GO:0006164)
Homo sapiens, Enrichr library GO Biological Process 2026

Set type: genes annotated to a Gene Ontology biological process
Resource: http://www.geneontology.org/

Genes (19):
- ADA (adenosine deaminase)
- ADSL (adenylosuccinate lyase)
- GART (phosphoribosylglycinamide formyltransferase, phosphoribosylglycinamide synthetase, phosphoribosylaminoimidazole synthetase)
- HAAO (3-hydroxyanthranilate 3,4-dioxygenase)
- HPRT1 (hypoxanthine phosphoribosyltransferase 1)
- KYNU (kynureninase)
- MTHFD1 (methylenetetrahydrofolate dehydrogenase, cyclohydrolase and formyltetrahydrofolate synthetase 1)
- NADK (NAD kinase)
- NADSYN1 (NAD synthetase 1)
- NAMPT (nicotinamide phosphoribosyltransferase)
- PFAS (phosphoribosylformylglycinamidine synthase)
- PPAT (phosphoribosyl pyrophosphate amidotransferase)
- PRPS1 (phosphoribosyl pyrophosphate synthetase 1)
- PRPS1L1 (phosphoribosyl pyrophosphate synthetase 1 like 1)
- PRPS2 (phosphoribosyl pyrophosphate synthetase 2)
- PRPSAP1 (phosphoribosyl pyrophosphate synthetase associated protein 1)
- PRPSAP2 (phosphoribosyl pyrophosphate synthetase associated protein 2)
- QPRT (quinolinate phosphoribosyltransferase)
- SLC4A7 (solute carrier family 4 member 7)
